Set: regulation of developmental growth (GO:0048638)
Species: Caenorhabditis elegans
Database: WormEnrichr library Coexpression Predicted GO Biological Process 2018
Set type: genes predicted for the term from their co-expression with genes already linked to it

Genes (200):
pde-4, rab-3, tbc-16, kin-1, bug-1, unc-13, eat-4, lin-2, dep-1, clip-1, sad-1, twk-43, madd-2, pde-1, cdk-14, daf-37, madd-4, unc-36, cha-1, lin-17, cal-4, acy-1, rpm-1, ckk-1, svh-5,
mapk-15, marc-5, cmk-1, ida-1, klc-2, camt-1, ckr-2, unc-31, spc-1, M03C11.1, unc-64, hif-1, npr-3, F21D12.3, gar-1, dlk-1, apa-2, gsa-1, egl-10, sng-1, trp-2, plc-1, unc-2, lin-14, Y67D8C.9,
mgl-3, zag-1, kin-2, gar-2, jph-1, jac-1, syd-1, rrc-1, rgs-1, ptp-3, F10E7.9, dop-2, gcy-8, egl-19, cdka-1, lgc-4, unc-82, gbb-2, gar-3, snn-1, ldb-1, unc-49, vab-3, che-2, kcc-2,
unc-43, gpcp-1, tax-6, unc-16, sbt-1, inpp-1, nlg-1, unc-70, jnk-1, exc-7, olrn-1, lgc-56, cka-2, ubc-17, che-12, tom-1, dyc-1, unc-18, tag-180, lron-14, slo-2, nca-2, unc-115, lgc-39, pde-3,
hlh-30, ccb-1, pdfr-1, plx-2, lgc-46, cccp-1, avr-14, qui-1, ceh-24, tmc-1, flp-1, unc-77, scd-2, unc-53, lim-4, egl-21, snt-4, dop-5, daf-5, twk-17, cpna-5, slo-1, nlp-14, unc-83, unc-44,
tyra-3, hlb-1, unc-58, acy-3, egl-8, dyn-1, unc-73, soc-2, egl-2, B0198.3, abts-3, zfh-2, ncx-4, unc-41, glc-3, unc-9, shn-1, sol-1, nhr-3, frm-3, atgp-1, glr-5, sup-37, F47G4.4, dgk-1,
hda-4, unc-14, trk-1, amt-3, unc-25, lrch-1, snf-1, cfi-1, zoo-1, unc-86, fmi-1, exc-5, unc-80, aat-5, tbc-18, egl-30, lad-2, uig-1, F43B10.1, aex-3, unc-10, feh-1, ptl-1, pag-3, gbb-1,
syg-1, stn-1, unc-79, tpa-1, mec-1, glr-1, cab-1, gpa-7, tbc-8, rimb-1, daf-19, sem-4, rbf-1, sma-9, acy-2, lin-59, toca-1, rga-6, unc-103, kin-29, unc-104, dre-1, che-3, magi-1, unc-7
